# regulation of receptor internalization

Organism: Homo sapiens
Source: Harmonizome dataset GO Biological Process Annotations 2025
Set type: biological process
Association: gene-biological process associations from curated gene annotations
Measurement: association by literature curation

Any process that modulates the frequency, rate or extent of receptor internalization. (Gene Ontology, GO_0002090)

Genes (38):
- AHI1 (Abelson helper integration site 1)
- ANGPT1 (angiopoietin 1)
- ANKRD13A (ankyrin repeat domain 13A)
- ANKRD13B (ankyrin repeat domain 13B)
- ANKRD13D (ankyrin repeat domain 13D)
- ANXA2 (annexin A2)
- ARAP1 (ArfGAP with RhoGAP domain, ankyrin repeat and PH domain 1)
- ARF1 (ARF GTPase 1)
- ARRB1 (arrestin beta 1)
- ARRB2 (arrestin beta 2)
- ATAD1 (ATPase family AAA domain containing 1)
- ATXN2 (ataxin 2)
- CD63 (CD63 molecule)
- DKK1 (dickkopf Wnt signaling pathway inhibitor 1)
- EGF (epidermal growth factor)
- FLOT1 (flotillin 1)
- FMR1 (fragile X messenger ribonucleoprotein 1)
- GH1 (growth hormone 1)
- GREM1 (gremlin 1, DAN family BMP antagonist)
- HAMP (hepcidin antimicrobial peptide)
- INSR (insulin receptor)
- LLGL1 (LLGL scribble cell polarity complex component 1)
- LRPAP1 (LDL receptor related protein associated protein 1)
- MAGI2 (membrane associated guanylate kinase, WW and PDZ domain containing 2)
- MKLN1 (muskelin 1)
- MTMR2 (myotubularin related protein 2)
- NTF3 (neurotrophin 3)
- PCSK9 (proprotein convertase subtilisin/kexin type 9)
- PICK1 (protein interacting with PRKCA 1)
- RIN3 (Ras and Rab interactor 3)
- RSPO1 (R-spondin 1)
- SDCBP (syndecan binding protein)
- SELE (selectin E)
- SFRP4 (secreted frizzled related protein 4)
- TBC1D5 (TBC1 domain family member 5)
- VEGFA (vascular endothelial growth factor A)
- WDR54 (WD repeat domain 54)
- WNT3A (Wnt family member 3A)

Link: http://amigo.geneontology.org/amigo/term/GO:0002090
